mRNA_FOXP1_21924763
Homo sapiens, Harmonizome dataset ESCAPE Omics Signatures of Genes and Proteins for Stem Cells

Study: PMID:21924763
Set type: PubMedID
Association: gene-PubMedID associations by PubMedID of publication reporting gene signature
Measurement: association by data aggregation

Positive association (106):
A2M, ABHD12B, ACTG2, ADAMTS15, AK3, ANXA2P1, ARHGEF35, BCL2L14, BDKRB2, BICC1, C2orf80, CACNA2D1, CBR3, CER1, CHODL, CLEC3A, CNTN2, COL3A1, COL6A3, COL8A1, COPZ2, CPT1A, CRIPTO, CRIPTO3, DCN,
EOMES, EPCAM, EXOC3-AS1, FABP5, FGF17, FGF4, FGF8, FGG, FOXC1, GABRB2, GDF3, GDNF, GLB1L3, GNA14, GP1BB, GSC, HHLA1, HNMT, HOXC6, IGFBP7, ITGA11, KCNMB1, LEFTY1, LEFTY2, LOC100126447,
LOC646127, LOC728034, LOC728323, LOC729739, MIR22HG, MIR9-1HG, MIR9-2, MIXL1, MMP1, MMP10, MPPED2, MPZL3, MT1H, MXRA5, NAAA, NANOG, NCR1, NKX1-2, NODAL, NPAP1, NPPA, NPR3, NR5A2, NSG2, NT5E,
NTS, PCSK1N, PGAM1, PLSCR4, PLXNA4, RBM47, RGCC, RHOJ, RUNX1, SAMD3, SCARNA9L, SHH, SLC35F3, SMARCA2, SNORD107, SPOCK3, SRPX2, SSUH2, STMN4, TACR1, TBX5, TBXT, TERF1, TERF1P3, TGFB2,
TH, TIMP4, TMT1A, TRIM36, VSTM2B, WNT3

Negative association (325):
ACTC1, ACTN3, ADAMTS2, ADCYAP1R1, ADGRG3, ADRB2, AGBL2, AHNAK, ANXA1, APOM, AQP1, ARHGEF4, ARRDC4, ASB9, ASGR1, ASTN2, ATG16L2, ATP6V1B1, AZU1, BCL6, BIK, BMP5, BOC, C10orf105, C11orf87,
C16orf86, C22orf15, C2orf81, C6orf118, CACNA1F, CADM2, CALB2, CAMK1G, CATSPER2P1, CBY3, CCDC163, CCDC183, CCDC81, CD52, CDH23, CDH5, CDH9, CEND1, CFAP144, CFAP300, CHRD, CIMIP2B, CITED2, CLCNKA, CLCNKB,
CLDN16, CLDN3, CLDN4, CLDN5, CLEC18A, CLEC18C, CLEC19A, CLEC2L, CLSTN2, CMTM5, COLGALT2, CORO6, COXFA4L2, CPZ, CRABP1, CRB2, CRIP1, CRYBA4, CUZD1, CYP26B1, CYP26C1, CYP46A1, DAZL, DBX1, DDIT4,
DDN, DGKI, DHDH, DKKL1, DLK1, DLL1, DQX1, DRD4, ECEL1P2, EDN1, EFNA1, EGFEM1P, EGR1, ERN2, EXD3, FAM218A, FAT2, FBXL9P, FER1L4, FEZF1, FGF3, FGFR3, FIBCD1, FJX1, FLJ38717,
FOXO6, FRMD3, FRMPD3, FSD1L, FTCD, GALP, GAS1, GATA2, GPER1, GPLD1, GPR135, GPR153, GPR162, GPR20, GREB1L, GRIN2B, GRIN3B, GRM3, H19, HAND1, HAPLN2, HCK, HES4, HES5, HESX1,
HEYL, HMGCLL1, HSBP1L1, HSD11B1L, HSPB2, HTR1A, ICAM5, IDS, IDUA, IER5L, IGF2, ILDR2, INS-IGF2, INSL3, IRX1, IRX5, JPH2, KCNA5, KCNC3, KCNF1, KCNIP1, KHDC1, KIF17, KIF19, KLHDC8A,
KLK10, KLK14, KLK6, KLK8, LDHD, LFNG, LGALS1, LGR6, LHX5, LINC02381, LIX1, LMO1, LMTK1, LMX1A, LOC100129461, LOC100130673, LOC100130856, LOC100131124, LOC100131546, LOC100131635, LOC100287148, LOC100287294, LOC100288644, LOC126987, LOC343052,
LOC388210, LOC389332, LOC390251, LOC390937, LOC402269, LOC728485, LOC730202, LRP2, LRRC15, LRRC4B, LRRC4C, LRRC56, LSP1, MAF, MATK, MB, METRN, METTL27, MFNG, MORN3, MUSTN1, MXD4, MYO15B, MYOCD, MYOZ1,
NFKBIZ, NGEF, NGFR, NID2, NOG, NOS1, NOS2, NPTX1, NPTX2, NRG1, NRP2, NRTN, NTF3, OPTC, OTOF, P2RX5, PADI3, PAPLN, PAX3, PCDH8, PDGFRB, PDYN, PGAM2, PHOX2A, PHYHIP,
PIPOX, PKD1L2, PNCK, PODNL1, POU4F1, PRAM1, PRAP1, PROC, PROM2, PRR7, PRRT2, PTGDS, PTGES, PTGS1, PTK6, PTPN3, PVALB, RARB, RASA4, RASIP1, RFX2, RHBDL1, RHPN1, RPL31P11, RPRML,
RRAS, RSPO2, S100A1, S100A14, S100A3, SBK2, SDK2, SEMA3B, SEMA5B, SERPINA2, SERPINF2, SESN3, SEZ6, SFRP4, SGCA, SGK2, SHC2, SIX3, SLC15A3, SLC16A11, SLC17A7, SLC34A2, SLC38A3, SMOC1, SNAI2,
SORCS1, SOST, SOX1, SOX2-OT, SOX21, SOX3, SOX5, SSPOP, STARD5, STK32C, STOML3, SYTL5, TAMALIN, TBX6, TEKT2, TESC, TIE1, TINCR, TMEM119, TMEM190, TMEM221, TMEM54, TNFRSF13C, TNFRSF19, TNFRSF25,
TNFRSF6B, TNN, TNNT3, TNXB, TRPC6, TSHZ2, TSPOAP1, TTC21A, TTYH1, TTYH2, TXNIP, UCN, UNKL, USH1C, VGLL3, VIPR2, WDR54, WFIKKN1, WIF1, WNT1, WNT4, WNT7B, WNT8A, YJEFN3, ZBTB16
